Organism: Macaca mulatta
Source: Gene Ontology annotations
Aspect: biological process
Evidence codes: IBA biological aspect of ancestor; IEA electronic annotation; ISS sequence or structural similarity

Genes annotated directly (3):
- BAG3 (BAG cochaperone 3): involved in, IBA; IEA
- MTM1 (myotubularin 1): involved in, IBA
- SOD1 (superoxide dismutase 1): involved in, ISS

Genes annotated directly: involved in, IEA (4):
- ALDOA (aldolase, fructose-bisphosphate A)
- CHRNA1 (cholinergic receptor nicotinic alpha 1 subunit)
- MSTN (myostatin)
- PFKM (phosphofructokinase, muscle)

GO term: muscle cell cellular homeostasis
The cellular homeostatic process that preserves a muscle cell in a stable functional or structural state.
Identifier: GO:0046716
Parent terms: is a cellular homeostasis
